# MP_NERVOUS_SYSTEM_INCLUSION_BODIES

Organism: Mus musculus
Source: MSigDB 2026.2.Mm, Mammalian Phenotype Ontology

nuclear or cytoplasmic aggregates of stainable substances within cells of the nervous system

Members (43):
1600014C10Rik, Adnp, Apoe, App, Arcn1, Atp13a2, Cav1, Cfh, Chchd2, Csf1, Epm2a, Flot1, Gba1, Gigyf2, Grn, Gt(ROSA)26Sor, Hspa4, Ide, Il33, Immt, Khdrbs2, Klc1, Lag3, Ldlr, Lrrk2,
Nefl, Nhlrc1, Nr1h2, Pin1, Pitrm1, Pla2g6, Prkn, Psap, Psen1, Slc18a2, Sorcs1, Sorl1, Stub1, Tmem175, Trib2, Ubqln2, Vps35, Zbtb20

Exact source: MP:0014062
